Organism: Homo sapiens
Source: Rat Genome Database disease ontology annotations
Evidence codes: EXP inferred from experiment; IAGP association of genotype and phenotype; ISS sequence or structural similarity

Genes annotated directly (10):
- CYP1B1 (cytochrome P450 family 1 subfamily B member 1): IAGP from ClinVar; IAGP from ClinVar PMID:17164573; IAGP from ClinVar PMID:25741868
- NF1 (neurofibromin 1): IAGP from ClinVar PMID:25741868
- FOXC1 (forkhead box C1): IAGP from ClinVar PMID:32832252
- PAX6 (paired box 6): ISS from MouseDO
- FREM2 (FRAS1 related extracellular matrix 2): IAGP from ClinVar PMID:25741868
- IFIH1 (interferon induced with helicase C domain 1): IAGP from ClinVar PMID:25620204
- MYOC (myocilin): EXP from CTD; IAGP from ClinVar; IAGP from OMIM; 26 more | susceptibility, IAGP PMID:17893664
- VLDLR (very low density lipoprotein receptor): IAGP from ClinVar PMID:25741868
- EFEMP1 (EGF-like fibulin extracellular matrix protein 1): IAGP from ClinVar PMID:28492532; IAGP from ClinVar PMID:32476818
- KCNQ2 (potassium voltage-gated channel subfamily Q member 2): IAGP from ClinVar PMID:25741868

Disease: juvenile glaucoma
A primary open angle glaucoma early age of onset, rapidly progressive with more severely elevated and fluctuating intraocular pressures.
Identifier: DOID:1068
Synonyms: Glaucoma 1, Open Angle, A; glaucoma of childhood; GLC1A; MYOC-RELATED CONDITION
Parent terms: is a autosomal dominant disease; is a primary open angle glaucoma
